GOBP_BLASTODERM_SEGMENTATION
Homo sapiens, MSigDB 2026.2.Hs, GO biological process

blastoderm segmentation

Exact source: GO:0007350

Members (21):
TDRD7, WNT5A, NRP1, TDRD1, TBXT, WT1, CRIPTO, HOXD8, TASOR, NRP2, DCANP1, TDRD6, NEUROG1, FZD5, TIFAB, TDRKH, TDRD5, TBX3, BASP1, PLD6, SEMA3F
